Organism: Homo sapiens
Source: Harmonizome dataset GO Biological Process Annotations 2023
Set type: biological process
Association: gene-biological process associations from curated gene annotations
Measurement: association by literature curation

Genes (15):
- ATG9A (autophagy related 9A)
- ATG9B (autophagy related 9B)
- BMPR1B (bone morphogenetic protein receptor type 1B)
- BMPR2 (bone morphogenetic protein receptor type 2)
- CYP26B1 (cytochrome P450 family 26 subfamily B member 1)
- FGFR2 (fibroblast growth factor receptor 2)
- FGFR3 (fibroblast growth factor receptor 3)
- IFITM5 (interferon induced transmembrane protein 5)
- LRP5 (LDL receptor related protein 5)
- LTF (lactotransferrin)
- MMP13 (matrix metallopeptidase 13)
- OSR2 (odd-skipped related transciption factor 2)
- SFRP4 (secreted frizzled related protein 4)
- SKI (SKI proto-oncogene)
- TFAP2A (transcription factor AP-2 alpha)

Gene set: bone morphogenesis
The process in which bones are generated and organized. (Gene Ontology, GO_0060349)
Link: http://amigo.geneontology.org/amigo/term/GO_0060349
